Kinase: PDK1 (pyruvate dehydrogenase kinase 1)
Species: Homo sapiens
Database: KEA3, PIPs library
Content: binding partners predicted by PIPs

Interacting proteins (12):
BCKDHA, CARS1, DLAT, EPRS1, NEK9, PDHA1, PDHX, PDK2, PDK3, RARS1, TKT, YARS1
